Gene set: DOTC24510
Species: Homo sapiens
Database: Harmonizome dataset DepMap CRISPR Gene Dependency
Description: Mixed Cervical Carcinoma cell line (Cancer Dependency Map)
Link: https://depmap.org/portal/cell_line/ACH-001341
Set type: cell line
Association: gene-cell line associations by sensitivity of cell line to gene knockdown
Measurement: relative cell proliferation

Genes (314):
PLAT, NFIA, CARHSP1, UBE3A, ZER1, TRAF6, CLEC18A, RHNO1, NR1H3, MMADHC, CLCNKB, HAS3, GUCY2F, ZSWIM3, FOSL2, TBK1, OR2K2, ZNF611, GH2, CD300LB, IVL, TMEM234, MIOX, IKBKG, PCDHA3,
TM4SF5, ASAP2, WASHC4, SMCO2, MT1M, EOLA2, MAP3K7, FOXL1, EIPR1, PCDHA7, TNR, PCDHA6, SLC8A1, FGF18, MCTS1, TP63, KRTAP3-3, CHST13, SOX7, POTEE, JTB, PSG2, PNLIP, TMEM50A, CELA2B,
LCE3D, ACSM2B, OTUD1, CLIP4, NAGS, CMTM7, PLCB3, IZUMO2, KRTAP5-10, ABLIM2, FAM181B, CIP2A, SEC31B, TCF15, RNH1, MNDA, CLIP1, POLQ, IQCJ, SUPT20H, OR6C75, RNF31, TAB2, ALKAL1, UNG,
OR2B3, ERBB3, TYROBP, DMRTB1, WTIP, DHX40, OR10Z1, NPAS2, GSTT2B, SHROOM1, MT1H, PSG6, RGS20, HTT, VPS36, OR2H1, EVPL, ZFAND2A, SHISA9, DTX4, CYP1B1, MAMSTR, PURA, CCNB2, PIEZO1,
LRRC34, IGIP, CLEC18B, VPS35L, ZNF443, GAST, CAVIN2, RIT2, ANXA8, MYH15, CELA2A, CHMP1B, ENTPD1, CAMK2N2, CEP104, PRDM2, DENND6B, FAM241A, HCRT, DAB2IP, CELA3A, E2F2, DPEP1, COMMD4, OR4K14,
PDLIM5, ATAD1, NOMO1, GAREM1, COMMD10, TMEM179B, EDEM1, ZFP42, SVEP1, RIPK4, CCDC40, TAF3, TENT4B, SPTY2D1, CHUK, DUSP14, ABR, SPATA12, CAB39, MCC, OCLN, TMA7, RAB3B, MAP6D1, DERL1,
GDF7, GDE1, LIG1, HDAC5, SLC33A1, EFHD2, ERBB2, CCDC144A, HOXB2, ROPN1B, KRTAP6-2, CDCA7, TSC22D1, SETD1B, ITIH1, AJUBA, LKAAEAR1, ALKBH2, SCNN1G, H3C12, LYZL6, LARP4, RBM33, FAM43A, PNMA6A,
SPINK2, ADGRE3, CADM3, GCAT, ERI3, PCDHGB7, NR5A1, CRIP2, OR12D3, EPYC, GON4L, PHYHD1, KRTAP10-10, KRTAP4-5, TGFBI, OR6S1, SLC10A7, REV1, DCAF12L2, RHOXF2, ASB16, BRD1, SGK2, ALCAM, RASA4B,
TBX3, CDC42BPB, DTNBP1, NSRP1, SMARCD1, ZIC1, SCARA5, PURB, PAPSS1, KRTAP19-1, GLRX, FOXD4L5, CEL, OR5AP2, DUSP5, TMEM207, MINDY2, SULT1C3, SMCP, CKM, BTBD10, FBXO41, POMGNT1, KDF1, NOL3,
FIS1, STARD13, ELAVL4, TMED1, FUT5, TAF11, RHCE, ADAMTS20, EIF5AL1, VPS53, ZNF853, KATNIP, TOGARAM2, SYNJ2BP, PCDHA1, TMEM266, TFAP2D, RCAN3, B3GNT1, SFI1, ACER1, IRGQ, GLYATL2, PTPN3, GMCL1,
ACOX1, BAIAP2L2, DDX60L, C1QA, IKBIP, POMC, TADA2B, TNC, RECQL5, TADA1, LELP1, KANK3, AQP11, IL1R2, WBP1L, SRSF9, CCDC22, OR7E24, KISS1, HCAR2, EXOC4, CSHL1, GHDC, KPLCE, TCF7,
PER3, ZNF554, EGFR, ERP29, ZNF543, PIP5K1C, EME2, ZFYVE1, CHST14, SLIRP, RUNX2, HMGB2, ING2, SPCS1, TMIGD2, GRIN2B, EFCAB12, ANKRD37, EPHB4, SAP130, HMGN4, SH2B3, SLC33A2, NAALADL2, SHROOM2,
FAABTP, ITGA10, SNX20, H1-6, PLEKHH3, USP45, SLC41A1, TAS2R31, C20orf141, ZNF416, AP1B1, CIMIP4, EHHADH, ITM2B
